Organism: Homo sapiens
Source: Gene Ontology annotations
Aspect: biological process
Evidence codes: IBA biological aspect of ancestor; IEA electronic annotation; IMP mutant phenotype; ISS sequence or structural similarity

Genes annotated directly (5):
- AGER (advanced glycosylation end-product specific receptor): involved in, IEA
- CDK6 (cyclin dependent kinase 6): involved in, ISS PMID:16767702
- DLL1 (delta like canonical Notch ligand 1): involved in, ISS; IEA
- EIF2B5 (eukaryotic translation initiation factor 2B subunit epsilon): involved in, IMP PMID:15723074
- S100A9 (S100 calcium binding protein A9): involved in, IBA

Further genes annotated to more specific terms (16):
ADORA2A, CNTF, IFNGR1, NF1, IFNG, MAPT, TREM2, LRP1, TNF, GRN, APP, C1QA, C5AR1, TNFRSF1A, FPR2, PSEN1

GO term: astrocyte development
The process aimed at the progression of an astrocyte over time, from initial commitment of the cell to a specific fate, to the fully functional differentiated cell. An astrocyte is the most abundant type of glial cell. Astrocytes provide support for neurons and regulate the environment in which they function.
Identifier: GO:0014002
Synonyms: astrocyte cell development
Parent terms: is a glial cell development; part of astrocyte differentiation
Child terms with annotated genes: forebrain astrocyte development (1); astrocyte activation (16)
